# RNA cap binding complex

Organism: Arabidopsis thaliana
Source: Gene Ontology annotations
Aspect: cellular component
Evidence codes: IPI physical interaction

A protein complex that binds to an RNA cap structure to mediate RNA processing and/or translation initiation.

Genes annotated directly (1):
- AT4G01290 (chorismate synthase): part of, IPI with EIF4E PMID:30213859

Further genes annotated to more specific terms (14):
ABH1, AT1G29550, AT1G72730, CBP20, EIF4A-2, EIF4A1, EIF4E, eIF4E3, EIF4G, eIFiso4G1, eIFiso4G2, LSP1, NCBP, SE

Identifier: GO:0034518
Parent terms: is a intracellular protein-containing complex
Child terms with annotated genes: nuclear cap binding complex (3); eukaryotic translation initiation factor 4F complex (11)
